Organism: Macaca mulatta
Source: Gene Ontology annotations
Aspect: biological process
Evidence codes: IEA electronic annotation

Genes annotated directly: involved in, IEA (4):
ERAL1, IMP4, NOA1, WRAP53

GO term: RNA folding
The process of assisting in the covalent and noncovalent assembly of single or multimeric RNAs into the correct tertiary structure.
Identifier: GO:0034337
Parent terms: is a cellular process
